# urine

Organism: Danio rerio
Source: ZFIN single-gene phenotypes, by affected structure or process
Aspect: zebrafish anatomy

Organism substance that is the output of the nephron.

Genes whose perturbation gives this phenotype (5):
- dio2 (iodothyronine deiodinase 2): (estradiol decreased amount) dio2<lv1/lv1> ZDB-PUB-190301-9; (11-Ketoandrosterone decreased amount) dio2<lv1/lv1> ZDB-PUB-190301-9
- gla (galactosidase, alpha): (protein increased amount) gla<huh1/huh1> (AB/TU) ZDB-PUB-220305-7
- grk4 (G protein-coupled receptor kinase 4): (protein increased amount) WT + MO3-grk4 ZDB-PUB-230223-65
- kif21a (kinesin family member 21A): (protein increased amount) uf4Tg + MO1-kif21a + MO4-tp53 ZDB-PUB-231107-6
- nphs1 (NPHS1 adhesion molecule, nephrin): (protein increased amount) uf4Tg + MO1-nphs1 + MO4-tp53 ZDB-PUB-231107-6

Identifier: ZFA:0005913
Parent terms: is a portion of organism substance
